Disease: basal cell nevus syndrome 1
Species: Homo sapiens
Database: GenCC gene-disease validity submissions
Identifier: MONDO:0958174

Genes (2):
- PTCH1 (patched 1): definitive (autosomal dominant, G2P) PMID:8658145 PMID:8681379; strong (autosomal dominant, PanelApp Australia) PMID:11941477 PMID:17001668
- PTCH2 (patched 2): limited (autosomal dominant, PanelApp Australia) PMID:18285427 PMID:23479190
